Osteoarthritis of the hand
Homo sapiens, DisGeNET, all sources

UMLS: C0263746
Class: Disease or Syndrome

Score below 0.1, mostly text-mined (61):
MATN3 IL1B COMP CMC1 ACAN COL2A1 CRP ESR1 HFE IL1A IL1RN IL4R MGP ENPP1 TGFB1 TNF VDR ALDH1A2 DIP ASL CCND1 CLU DDIT3 DIO2 DMD
EGF ESR2 GNAQ IGFBP3 IL1R1 IL4 IL6 IL10 IL13 LEP MMP3 NFKBIA ROR2 TNFRSF11B PDGFRB PTGS2 SHBG SMS TIMP1 TIMP2 BEST1 VWF CILP KL ADIPOQ
TRIB1 DUS4L TINAG RBFOX1 ASPN BCAP29 TLR10 NLRP3 PARD3B RSS COL6A4P1
